# PMC9922847-Table 5.xlsx-TFs-ADNP ADNP

Organism: Homo sapiens
Source: Enrichr library Rummagene transcription factors
Set type: gene sets mined from supplementary tables of open-access papers
Resource: https://rummagene.com/

Genes (322):
AFF4, AR, ARID3A, ARNT, ASCL1, ASH2L, ATF1, ATF2, ATF3, ATF4, ATF7, BACH1, BACH2, BATF, BCL11A, BCL3, BCL6, BDP1, BHLHE40, BMAL1, BMI1, BORCS8-MEF2B, BRCA1, BRD1, BRD2,
BRD3, BRD4, BRF1, BRF2, CBFB, CBX2, CBX3, CBX5, CBX7, CBX8, CDK2, CDK7, CDK8, CDK9, CDX2, CEBPA, CEBPB, CENPA, CHD1, CHD2, CHD7, CHD8, CIITA, COMMD3-BMI1, CREBBP,
CTNNB1, CUX1, DNMT1, DNMT3A, DYRK1A, E2F1, E2F3, E2F4, E2F6, E2F7, EBF1, EED, EGR1, EGR2, EHF, EHMT2, ELF1, ELF5, ELK1, ELK4, ELL2, EMX1, EOMES, EP400, EPAS1,
EPO, EPOP, ERCC6, ERG, ESR1, ESRRA, ETS1, ETV1, EZH1, EZH2, FLI1, FOS, FOSL1, FOSL2, FOXA1, FOXA2, FOXK1, FOXM1, FOXO1, FOXO3, FOXP1, FOXP2, FOXP3, GABPA, GATA2,
GATA3, GATA4, GATA6, GATAD1, GREB1, GRHL2, GTF2B, GTF2F1, GTF2I, H2AX, HCFC1, HDAC1, HDAC2, HDAC3, HDAC6, HEY1, HIF1A, HIRA, HNF1B, HNF4A, HNF4G, HOXA9, HOXB13, HOXB7, HOXC11,
HOXC9, HSF1, HSF2, IKZF1, INTS11, IRF1, IRF3, IRF4, IRF5, JARID2, JMJD1C, JMJD6, JUN, JUNB, JUND, KAT2B, KAT5, KDM1A, KDM2B, KDM3A, KDM4C, KDM5A, KDM5B, KDM5C, KDM6B,
KLF11, KLF4, KLF5, LEF1, LHX2, LIN9, LMNA, LMNB1, LMO2, LYL1, MAF, MAFF, MAFK, MAX, MAZ, MBD2, MBD3, MECP2, MED12, MEF2A, MEF2B, MEF2C, MEIS1, MITF, MXI1,
MYB, MYBL2, MYH11, NANOG, NANOGP1, NANOGP8, NCAPG, NCOR2, NFATC1, NFE2, NFIC, NFYA, NFYB, NIPBL, NOTCH1, NR1H2, NR2C2, NR2F1, NR2F2, NR3C1, NR4A1, NR5A2, NRF1, NSD2, OGT,
PAF1, PAX3, PAX5, PAX6, PBX1, PBX3, PDX1, PHF8, PIAS1, PML, POLR2B, POLR3A, POLR3D, POLR3G, POU2F1, POU5F1, POU5F1B, PPARD, PPARG, PRDM1, PRKDC, RAG1, RARA, RARG, RB1,
RBBP5, RBL2, RBP2, RBPJ, RCOR1, RELA, RFX2, RFX5, RING1, RNF2, RUNX1, RUNX1T1, RXRA, RXRG, RYBP, SALL4, SAP30, SCML2, SETDB1, SF1, SFMBT1, SFPQ, SIN3A, SIRT6, SIX5,
SMAD1, SMAD2, SMAD3, SMAD4, SMARCA4, SMARCB1, SMARCC1, SMARCC2, SMC1A, SMC3, SNAI2, SNAPC2, SNAPC4, SOX17, SOX2, SOX4, SOX9, SP2, SPDEF, SPIB, SRC, SREBF1, SREBF2, SRF, SSRP1,
STAT1, STAT2, STAT3, STAT4, STAT5A, STAT5B, STAT6, SUMO1, SUMO2, SUPT5H, TAF1, TAF1L, TAL1, TAT, TBL1XR1, TBP, TCF12, TCF21, TCF7, TCF7L1, TCF7L2, TEAD1, TEAD4, TERF1, TERF2,
TET2, TFAP2A, TFAP2C, THAP11, TP53, TP63, TP73, TRIM28, TTF2, UBTF, USF1, USF2, VDR, VEZF1, WDR5, WWTR1, XBP1, XRN2, YAP1, YY1, ZBTB17, ZBTB33

Study: PMC9922847
